Organism: Homo sapiens
Source: Orphanet rare diseases and associated genes

Associated genes (1):
- FGF14 (fibroblast growth factor 14): disease-causing germline mutation(s)

Disease: Spinocerebellar ataxia type 27A
Spinocerebellar ataxia type 27 (SCA27) is a very rare subtype of type I autosomal dominant cerebellar ataxia (ADCA type I). It is characterized by early-onset tremor, dyskinesia, and slowly progressive cerebellar ataxia.
Identifier: ORPHA:98764
Parent terms: is a Autosomal dominant cerebellar ataxia type I
